Organism: Homo sapiens
Source: Human Protein Atlas

Genes (307):
- FGF2: (cell type enhanced, 129.6 nCPM)
- SGCB: (cell type enhanced, 122.1 nCPM)
- DLX2: (cell type enhanced, 9.5 nCPM)
- S100B: (cell type enhanced, 1448.6 nCPM)
- COL21A1: (cell type enhanced, 172.4 nCPM)
- CADM2: (cell type enhanced, 2169.8 nCPM)
- AHNAK: (cell type enhanced, 1021.9 nCPM)
- GRIK2: (cell type enhanced, 778.9 nCPM)
- APCDD1: (cell type enhanced, 99.4 nCPM)
- ABCA8: (cell type enhanced, 443.8 nCPM)
- KCNK12: (cell type enhanced, 21.7 nCPM)
- MAP1B: (cell type enhanced, 548.3 nCPM)
- AJAP1: (cell type enhanced, 34.8 nCPM)
- TMPRSS5: (cell type enhanced, 40.8 nCPM)
- MT1M: (cell type enhanced, 476.6 nCPM)
- KLF9: (cell type enhanced, 579.9 nCPM)
- FGFBP2: (group enriched, 112.0 nCPM)
- PDZD4: (cell type enhanced, 13.3 nCPM)
- CADM3: (cell type enhanced, 132.1 nCPM)
- SBSPON: (cell type enhanced, 114.4 nCPM)
- PLAT: (cell type enhanced, 164.6 nCPM)
- TNN: (cell type enhanced, 3.1 nCPM)
- UCN2 (urocortin 2): (cell type enhanced, 5.5 nCPM)
- PRX: (cell type enhanced, 100.9 nCPM)
- GPR37L1: (cell type enhanced, 23.4 nCPM)
- SPARC: (cell type enhanced, 949.4 nCPM)
- PCDH10 (protocadherin 10): (cell type enhanced, 41.1 nCPM)
- PDLIM4: (cell type enhanced, 190.7 nCPM)
- SHISA9: (cell type enhanced, 236.6 nCPM)
- LMNA: (cell type enhanced, 1415.6 nCPM)
- MMP19: (cell type enhanced, 63.0 nCPM)
- TUBA1A: (cell type enhanced, 843.6 nCPM)
- LPAR1: (cell type enhanced, 412.1 nCPM)
- DNAJB5: (cell type enhanced, 16.5 nCPM)
- ANGPTL7: (cell type enhanced, 44.3 nCPM)
- FGL2: (cell type enhanced, 614.1 nCPM)
- PMP22: (cell type enhanced, 1577.5 nCPM)
- SLITRK2: (cell type enhanced, 36.2 nCPM)
- CYP2U1: (cell type enhanced, 44.8 nCPM)
- ARTN: (cell type enhanced, 6.0 nCPM)
- VGLL3: (cell type enhanced, 213.4 nCPM)
- CALHM5: (cell type enhanced, 5.9 nCPM)
- ZNF503: (cell type enhanced, 1.5 nCPM)
- SAMHD1: (cell type enhanced, 907.4 nCPM)
- SEMA3C: (cell type enhanced, 893.4 nCPM)
- ZCCHC24: (cell type enhanced, 117.1 nCPM)
- NPFFR1: (cell type enhanced, 7.2 nCPM)
- HMCN1: (cell type enhanced, 170.3 nCPM)
- CABP7: (cell type enhanced, 6.3 nCPM)
- SOX2: (cell type enhanced, 2.8 nCPM)
- MT3: (cell type enhanced, 301.0 nCPM)
- ZNF71: (cell type enhanced, 2.6 nCPM)
- LMTK1: (cell type enhanced, 121.5 nCPM)
- AFAP1L2: (cell type enhanced, 130.9 nCPM)
- LHFPL2 (LHFPL tetraspan subfamily member 2): (cell type enhanced, 230.5 nCPM)
- COMMD7 (COMM domain containing 7): (cell type enhanced, 2.6 nCPM)
- SLC15A3: (cell type enhanced, 141.6 nCPM)
- ENSG00000288695: (cell type enhanced, 1.1 nCPM)
- SSC5D: (cell type enhanced, 23.4 nCPM)
- ABL2: (cell type enhanced, 418.4 nCPM)
- TENM3: (cell type enhanced, 597.3 nCPM)
- XKR4: (cell type enhanced, 798.6 nCPM)
- GAL3ST1: (cell type enhanced, 22.6 nCPM)
- B4GALNT1: (cell type enhanced, 20.8 nCPM)
- RXRG: (cell type enhanced, 37.7 nCPM)
- FBLN2: (cell type enhanced, 86.1 nCPM)
- NCAM2: (cell type enhanced, 1302.0 nCPM)
- FRMD5: (cell type enhanced, 899.8 nCPM)
- CLCF1: (cell type enhanced, 37.4 nCPM)
- GDF10: (cell type enhanced, 20.3 nCPM)
- COL5A3: (cell type enhanced, 81.5 nCPM)
- ST6GALNAC2: (cell type enhanced, 100.8 nCPM)
- NUDT4: (cell type enhanced, 237.0 nCPM)
- TMOD2: (cell type enhanced, 270.0 nCPM)
- HYCC1: (cell type enhanced, 248.4 nCPM)
- ATP1A2: (cell type enhanced, 199.7 nCPM)
- TSPAN11: (cell type enhanced, 34.9 nCPM)
- GPR155: (cell type enhanced, 363.9 nCPM)
- PMEPA1: (cell type enhanced, 458.5 nCPM)
- CRYBA1: (cell type enhanced, 6.3 nCPM)
- CHADL: (cell type enhanced, 70.9 nCPM)
- TMEM278: (cell type enhanced, 1.6 nCPM)
- CLIC4: (cell type enhanced, 1130.9 nCPM)
- COL12A1: (cell type enhanced, 142.6 nCPM)
- RHBDF1: (cell type enhanced, 39.3 nCPM)
- SMIM43: (cell type enhanced, 2.6 nCPM)
- CNTFR: (cell type enhanced, 31.3 nCPM)
- DGAT2L6: (cell type enhanced, 4.2 nCPM)
- ENHO (energy homeostasis associated): (cell type enhanced, 26.0 nCPM)
- ZNF536: (cell type enhanced, 465.8 nCPM)
- NEGR1: (cell type enhanced, 1373.2 nCPM)
- OLFML2A: (cell type enhanced, 53.6 nCPM)
- PRRG3 (proline rich and Gla domain 3): (cell type enhanced, 8.0 nCPM)
- PDGFA (platelet derived growth factor subunit A): (cell type enhanced, 156.3 nCPM)
- CAB39L: (cell type enhanced, 297.4 nCPM)
- SLFN11 (schlafen family member 11): (cell type enhanced, 55.8 nCPM)
- TIMP4: (cell type enhanced, 66.8 nCPM)
- F2RL2: (cell type enhanced, 8.8 nCPM)
- NRN1: (cell type enhanced, 183.6 nCPM)
- GPR83 (G protein-coupled receptor 83): (group enriched, 6.7 nCPM)
- PCDHB4: (cell type enhanced, 9.2 nCPM)
- ADAMTS7 (ADAM metallopeptidase with thrombospondin type 1 motif 7): (cell type enhanced, 15.2 nCPM)
- POU3F1: (cell type enhanced, 50.9 nCPM)
- MCAM: (cell type enhanced, 79.7 nCPM)
- GFRA1 (GDNF family receptor alpha 1): (cell type enhanced, 108.4 nCPM)
- NGFR: (cell type enhanced, 82.1 nCPM)
- HAND2: (cell type enhanced, 158.3 nCPM)
- TMEM176A: (cell type enhanced, 203.6 nCPM)
- VIM: (cell type enhanced, 5554.2 nCPM)
- DLC1: (cell type enhanced, 956.9 nCPM)
- GJC3: (cell type enhanced, 44.6 nCPM)
- PGM2L1: (cell type enhanced, 236.2 nCPM)
- ENSG00000283321: (cell type enhanced, 16.8 nCPM)
- CYP27C1: (cell type enhanced, 41.5 nCPM)
- IL1RAP: (cell type enhanced, 232.0 nCPM)
- IGSF1: (cell type enhanced, 21.9 nCPM)
- DLX1: (group enriched, 13.9 nCPM)
- LAMB1: (cell type enhanced, 273.7 nCPM)
- SCN9A: (cell type enhanced, 176.1 nCPM)
- PMP2: (cell type enhanced, 160.9 nCPM)
- PYDC1: (cell type enhanced, 1.4 nCPM)
- VWA1: (cell type enhanced, 375.1 nCPM)
- TCEAL7: (cell type enhanced, 32.4 nCPM)
- SORCS1: (cell type enhanced, 1154.2 nCPM)
- IL17B: (cell type enhanced, 6.7 nCPM)
- TAFA5: (cell type enhanced, 143.3 nCPM)
- ARMCX1: (cell type enhanced, 53.4 nCPM)
- NPTX2: (group enriched, 164.3 nCPM)
- S1PR3: (cell type enhanced, 29.1 nCPM)
- RGCC: (cell type enhanced, 509.0 nCPM)
- STON1-GTF2A1L: (cell type enhanced, 17.0 nCPM)
- FLRT1 (fibronectin leucine rich transmembrane protein 1): (cell type enhanced, 21.6 nCPM)
- TMEM176B: (cell type enhanced, 375.9 nCPM)
- SPHK1: (cell type enhanced, 53.6 nCPM)
- CSPG4: (cell type enhanced, 54.1 nCPM)
- SHC4: (cell type enhanced, 373.2 nCPM)
- ENSG00000285526: (cell type enhanced, 4.2 nCPM)
- TSC22D4: (cell type enhanced, 227.3 nCPM)
- SMCO3: (group enriched, 7.5 nCPM)
- SEMA3B: (cell type enhanced, 365.3 nCPM)
- GPC1 (glypican 1): (cell type enhanced, 104.4 nCPM)
- EFS: (cell type enhanced, 50.4 nCPM)
- GAL3ST2 (galactose-3-O-sulfotransferase 2): (cell type enhanced, 2.6 nCPM)
- CCN5: (cell type enhanced, 202.0 nCPM)
- CREB5: (cell type enhanced, 495.0 nCPM)
- PTX3: (cell type enhanced, 64.4 nCPM)
- GAP43: (cell type enhanced, 33.2 nCPM)
- ABCA6: (cell type enhanced, 165.7 nCPM)
- CRYBA4: (cell type enhanced, 2.1 nCPM)
- ENTPD2: (cell type enhanced, 63.3 nCPM)
- SLITRK5: (cell type enhanced, 24.0 nCPM)
- IBSP: (cell type enhanced, 1.5 nCPM)
- PRNP: (cell type enhanced, 369.2 nCPM)
- GJC1: (cell type enhanced, 40.9 nCPM)
- SLC5A7: (cell type enhanced, 29.4 nCPM)
- ARHGAP19: (cell type enhanced, 1.7 nCPM)
- CHST3: (cell type enhanced, 64.9 nCPM)
- GDNF: (cell type enhanced, 35.0 nCPM)
- PCDH17: (cell type enhanced, 82.4 nCPM)
- OLFM1: (cell type enhanced, 78.3 nCPM)
- NRXN3 (neurexin 3): (cell type enhanced, 1856.6 nCPM)
- HSPG2: (cell type enhanced, 349.2 nCPM)
- KCNMB4 (potassium calcium-activated channel subfamily M regulatory beta subunit 4): (cell type enhanced, 642.0 nCPM)
- WARS1: (cell type enhanced, 282.7 nCPM)
- CNN3 (calponin 3): (cell type enhanced, 521.6 nCPM)
- WNT6: (cell type enhanced, 70.6 nCPM)
- GFRA3: (group enriched, 74.9 nCPM)
- RASSF4: (cell type enhanced, 147.6 nCPM)
- MSANTD3-TMEFF1 (MSANTD3-TMEFF1 readthrough): (cell type enhanced, 7.2 nCPM)
- CTNNAL1: (cell type enhanced, 576.8 nCPM)
- OTOR: (cell type enriched, 5.4 nCPM)
- ADAMTS8: (cell type enhanced, 17.8 nCPM)
- ADAM23: (cell type enhanced, 198.2 nCPM)
- DACT1: (cell type enhanced, 3.7 nCPM)
- COL28A1 (collagen type XXVIII alpha 1 chain): (cell type enhanced, 444.0 nCPM)
- LTBP4: (cell type enhanced, 279.7 nCPM)
- GAS7: (cell type enhanced, 526.3 nCPM)
- PCDHB3: (cell type enhanced, 2.7 nCPM)
- FEZ1: (cell type enhanced, 100.2 nCPM)
- FAM181B: (cell type enhanced, 36.0 nCPM)
- SYT10 (synaptotagmin 10): (cell type enhanced, 49.1 nCPM)
- RELN: (cell type enhanced, 204.3 nCPM)
- ALK: (cell type enhanced, 321.2 nCPM)
- ADGRL3: (cell type enhanced, 630.3 nCPM)
- PIK3R1: (cell type enhanced, 570.8 nCPM)
- HOXC11: (cell type enhanced, 1.5 nCPM)
- NLGN4X: (cell type enhanced, 324.8 nCPM)
- GAS2L3: (cell type enhanced, 203.6 nCPM)
- NFATC2: (cell type enhanced, 756.5 nCPM)
- MPZ: (cell type enriched, 787.2 nCPM)
- IL1RAPL2: (cell type enhanced, 172.6 nCPM)
- IFIT3: (cell type enhanced, 75.8 nCPM)
- REM1: (cell type enhanced, 7.2 nCPM)
- SEMA3G (semaphorin 3G): (cell type enhanced, 25.4 nCPM)
- NCAM1: (cell type enhanced, 580.5 nCPM)
- CRYAB (crystallin alpha B): (cell type enhanced, 3218.7 nCPM)
- GPM6B: (cell type enhanced, 1458.9 nCPM)
- OR4F15: (group enriched, 1.4 nCPM)
- ELOVL3 (ELOVL fatty acid elongase 3): (cell type enhanced, 2.2 nCPM)
- COL5A2: (cell type enhanced, 254.4 nCPM)
- SCRG1: (cell type enhanced, 45.3 nCPM)
- PPP2R2B: (cell type enhanced, 1176.7 nCPM)
- OTOGL (otogelin like): (cell type enhanced, 70.5 nCPM)
- EDNRB (endothelin receptor type B): (cell type enhanced, 104.1 nCPM)
- EHBP1: (cell type enhanced, 1537.9 nCPM)
- MATN2: (cell type enhanced, 269.7 nCPM)
- SOCS3: (cell type enhanced, 420.8 nCPM)
- FOXD3: (cell type enhanced, 69.9 nCPM)
- GPR3 (G protein-coupled receptor 3): (cell type enhanced, 2.1 nCPM)
- STARD13 (StAR related lipid transfer domain containing 13): (cell type enhanced, 1264.8 nCPM)
- ERF: (cell type enhanced, 3.7 nCPM)
- NES: (cell type enhanced, 81.1 nCPM)
- GINS3: (cell type enhanced, 84.5 nCPM)
- LRRTM1: (cell type enhanced, 19.2 nCPM)
- SRPX: (cell type enhanced, 87.4 nCPM)
- METRN: (cell type enhanced, 233.7 nCPM)
- TCIM: (cell type enhanced, 435.6 nCPM)
- L1CAM: (cell type enhanced, 186.8 nCPM)
- IL1RAPL1: (cell type enhanced, 834.9 nCPM)
- LGALS1: (cell type enhanced, 1920.5 nCPM)
- ARID5A: (cell type enhanced, 128.1 nCPM)
- SYT11: (cell type enhanced, 82.3 nCPM)
- ADGRB3: (cell type enhanced, 1371.3 nCPM)
- MATN4: (cell type enhanced, 4.6 nCPM)
- LRRC15: (cell type enhanced, 2.1 nCPM)
- CAVIN3: (cell type enhanced, 200.2 nCPM)
- BCL2: (cell type enhanced, 869.7 nCPM)
- PRELP: (cell type enhanced, 146.4 nCPM)
- PDGFB: (cell type enhanced, 37.1 nCPM)
- ASPA: (cell type enhanced, 96.1 nCPM)
- CADM4: (cell type enhanced, 99.3 nCPM)
- SFRP5: (cell type enhanced, 121.2 nCPM)
- CCL2: (cell type enhanced, 722.6 nCPM)
- PLSCR4: (cell type enhanced, 192.5 nCPM)
- KIRREL3: (cell type enhanced, 224.4 nCPM)
- TMEM255A: (cell type enhanced, 17.6 nCPM)
- TMEM100: (cell type enhanced, 32.6 nCPM)
- ACKR3: (cell type enhanced, 116.4 nCPM)
- ARSL: (cell type enhanced, 33.6 nCPM)
- SPRY2: (cell type enhanced, 86.7 nCPM)
- ATOH8: (cell type enhanced, 44.4 nCPM)
- DEPDC7: (cell type enhanced, 35.0 nCPM)
- PLEKHA4: (cell type enhanced, 134.1 nCPM)
- OGFRL1: (cell type enhanced, 321.6 nCPM)
- AASS: (cell type enhanced, 296.1 nCPM)
- SLC35F1: (cell type enhanced, 938.8 nCPM)
- MAB21L1: (cell type enhanced, 21.7 nCPM)
- SCN7A: (cell type enriched, 1625.0 nCPM)
- OTUD7B (OTU deubiquitinase 7B): (cell type enhanced, 246.2 nCPM)
- FIGN: (cell type enhanced, 422.5 nCPM)
- FADS3: (cell type enhanced, 103.5 nCPM)
- ST6GALNAC5: (cell type enhanced, 251.1 nCPM)
- C1orf198: (cell type enhanced, 112.2 nCPM)
- HSPA12A (heat shock protein family A (Hsp70) member 12A): (cell type enhanced, 317.9 nCPM)
- UBASH3B: (cell type enhanced, 239.4 nCPM)
- SOAT2: (cell type enhanced, 3.1 nCPM)
- CDH19: (cell type enriched, 3711.8 nCPM)
- MIA: (group enriched, 81.0 nCPM)
- CSF1: (cell type enhanced, 75.3 nCPM)
- NRXN1: (cell type enhanced, 3656.1 nCPM)
- LPL: (group enriched, 410.2 nCPM)
- KANK4: (cell type enhanced, 67.3 nCPM)
- ITGA1: (cell type enhanced, 153.4 nCPM)
- AKAP12: (cell type enhanced, 958.6 nCPM)
- HTRA1: (cell type enhanced, 270.3 nCPM)
- GSTT2: (cell type enhanced, 2.8 nCPM)
- STK32A: (cell type enhanced, 118.9 nCPM)
- NID2: (cell type enhanced, 35.5 nCPM)
- LGI4: (cell type enhanced, 722.2 nCPM)
- RGS16: (cell type enhanced, 157.0 nCPM)
- DHH: (group enriched, 38.0 nCPM)
- NDRG2: (cell type enhanced, 503.8 nCPM)
- ARHGAP39: (cell type enhanced, 81.8 nCPM)
- NKAIN3: (cell type enhanced, 603.5 nCPM)
- KHDRBS3: (cell type enhanced, 656.4 nCPM)
- DAG1: (cell type enhanced, 221.4 nCPM)
- PHLDA3: (cell type enhanced, 160.7 nCPM)
- HGF: (cell type enhanced, 93.0 nCPM)
- PROS1 (protein S): (cell type enhanced, 194.9 nCPM)
- PRIMA1: (cell type enhanced, 10.6 nCPM)
- HS3ST3A1: (cell type enhanced, 55.6 nCPM)
- KIAA1755: (cell type enhanced, 37.2 nCPM)
- IL34: (cell type enhanced, 116.9 nCPM)
- MARVELD1: (cell type enhanced, 65.1 nCPM)
- ITGB4: (cell type enhanced, 309.7 nCPM)
- GBP7: (cell type enhanced, 2.1 nCPM)
- DRP2: (cell type enhanced, 20.5 nCPM)
- C1QL1: (cell type enhanced, 34.3 nCPM)
- TLDC2: (cell type enhanced, 55.4 nCPM)
- ITGB8: (cell type enhanced, 966.0 nCPM)
- INSC: (cell type enhanced, 117.2 nCPM)
- CHL1: (cell type enhanced, 767.9 nCPM)
- SIPA1L2: (cell type enhanced, 522.9 nCPM)
- PLOD3: (cell type enhanced, 80.8 nCPM)
- TUBB2B: (cell type enhanced, 130.8 nCPM)
- PAQR6: (cell type enhanced, 24.9 nCPM)
- SOX10: (group enriched, 183.6 nCPM)
- KIF19: (cell type enhanced, 21.6 nCPM)
- CNTF: (cell type enhanced, 1.8 nCPM)
- TMEM132B: (cell type enhanced, 185.7 nCPM)
- KLF15: (cell type enhanced, 35.8 nCPM)
- NOD1: (cell type enhanced, 105.8 nCPM)
- HAS2: (cell type enhanced, 26.6 nCPM)
- CTXND1: (cell type enhanced, 62.4 nCPM)
- NR2F1: (cell type enhanced, 110.1 nCPM)
- KCNF1 (potassium voltage-gated channel modifier subfamily F member 1): (cell type enhanced, 4.9 nCPM)
- CDH6: (cell type enhanced, 76.1 nCPM)

Gene class: Elevated expression in Schwann cells (cell type)
